Organism: Homo sapiens
Source: ChEA3 tissue library, osteoblast
Content: genes co-expressed with the factor in samples of this tissue

Co-expressed genes (300):
NKX2-5, XAGE1B, EMC3-AS1, TUBA3C, PAX2, IGDCC3, HMGB2, CENPA, NUP62CL, PYDC1, COCH, TROAP, ITGA2B, HHATL, NSMCE4A, CCNA1, TMSB15B, GAGE12E, OIP5, CENPH, LRR1, TMSB15A, TNNT1, NT5C3B, SAC3D1,
TNNI3, SCN10A, CENPW, PSMA4, TMEM160, CENPV, PCLAF, COQ10A, BCCIP, CENPN, RPS24, MND1, MAGOH, CENPQ, RBM17, KCNJ11, ARHGEF39, NUF2, LSM5, CLEC2A, PBK, GNGT2, ENY2, ZSCAN16, CKS2,
UBE2T, EID2B, MSLNL, RPL36A, CDKN3, RCSD1, ITGB3BP, SNRPD1, SNRPE, LMOD3, SURF2, NUDCD2, ECSCR, TUBA5P, GZMA, CHRNA5, KRT18P27, SIVA1, GCSH, ANKRD18B, RPS23, PGP, ITGAE, RPL30, NEK2,
CENPU, RPP30, EXOSC3, HINT2, POLR3K, HAUS1, SNRPF, FOXO1B, CYP4F2, SHISA8, C9orf40, GMNN, EIF3M, RPS15A, SNF8, C22orf39, TPRKB, TMEM52, RPS17, TOMM5, C2orf78, AGR2, PAIP2B, CCDC63, TRIM7,
LSM3, PTTG1, MRPL16, SNRPG, TIPIN, MGAM2, SNRPC, FOXA2, PXMP2, MRPS17, MAGOHB, MRPL13, ARHGDIG, RP11-380D15.2, RPA3, DCXR, COX6B2, NDUFB6, RBX1, MRPL47, RPL32, COX7B, LIPE, RAD51C, H2AZ1,
RPL31, ACYP1, ZNHIT3, BOLA2B, GKAP1, MRPL27, SNRPD3, RPL39L, COX7C, SUMO1, FKBP3, SLIRP, CCM2L, SMDT1, RPS27A, CMC2, SKA2, MRPL40, POLB, UQCR10, HSPE1, TMEM256, NDUFS6, RPL39, LYAR,
CHCHD1, MYT1, KANK3, HINT1, PFDN6, DEPDC7, LSM7, ANAPC11, ZNF3, MAIP1, LAMTOR4, FUNDC1, RHOV, CACYBP, MAFA, RPL41, MRPS18C, ATP5PO, MRPS28, RANGRF, BLOC1S1, TZMP1, PPIH, SF3B6, UQCC5,
ANKRD39, MED6, STRA13, PSMA3, COA4, PTRHD1, MAD2L1, NDUFA6, TMEM14B, GCHFR, RP9, RPL37, RPS2, POLR1H, MRPS22, NDUFA1, RPAIN, NDUFA2, FMC1, LAGE3, MRPL33, MRPL57, C12orf57, NDUFB3, RPL26,
USP17L6P, RPS18, ROMO1, COX6B1, NDUFB8, PSMA2, FAM184A, EEF1E1, COX6C, CCDC167, RPL26L1, NUDT1, CENPM, MRPL51, LSM6, SUMO2, ECI1, ECEL1P1, SS18L2, NDUFB11, NDUFAF8, TIMM10, PSMB1, SNAPC5, UQCRH,
H2AC25, NDUFB7, UGT2B4, MED30, RBIS, BEX2, NDUFAB1, DDT, PECAM1, SGO1, AAMDC, RUMY1, RPL34, MRPL23, BCAS2, LDHB, SEM1, RPL7, ATP23, C5orf63, GTF2A2, RTF1, SARNP, HSCB, HSBP1,
RPS12, ATP5MJ, SPA17, OARD1, KGD4, BCL2L12, TMA7, SMIM26, C16orf95, IFI27L1, RP11-452G18.2, GON7, NDUFS5, UQCC3, PDCD5, GPR87, SELENOK, PAM16, CETN3, POLR2G, CWC15, NAA38, TMEM126A, RAB5IF, KRT17,
ENHO, MRPS21, S100A2, UBL5, CRYBG2, PET100, CIAO2A, RPS19BP1, RP11-345F18.1, OTOP2, RP11-44M6.3, COA6, NUP35, RPP21, EMC9, LAS1L, PIN4, DPY30, TRIAP1, SDHAF3, CKLF, COX7A2, H2BC9, RPL11, SPATA33

Transcription factor: HES6 (hes family bHLH transcription factor 6)
